# Acromicric dysplasia

Organism: Homo sapiens
Source: Comparative Toxicogenomics Database

Marker or mechanism genes (4):
- ADAMTSL2 (ADAMTS like 2): PMID 18677313
- FBN1 (fibrillin 1): OMIM 102370, 614185
- SMAD2 (SMAD family member 2): PMID 18677313
- TGFB1 (transforming growth factor beta 1): PMID 18677313

Identifier: MESH:C535662
